Organism: Homo sapiens
Source: Probes & Drugs

Targets (5):
- BRD4 (bromodomain containing 4): biochemical pActivity 6.2
- GAA (alpha glucosidase): biochemical pActivity 6.75
- HTT (huntingtin): biochemical pActivity 4.8
- LMNA (lamin A/C): biochemical pActivity 4.85
- SMN1 (survival of motor neuron 1, telomeric): biochemical pActivity 5.2

Compound: WAY-332227
